Organism: Mus musculus
Source: miEAA, GO Annotations indirect mature

microRNAs (8):
mmu-miR-125a-5p, mmu-miR-125b-5p, mmu-miR-185-5p, mmu-miR-3108-5p, mmu-miR-3473a, mmu-miR-3473c, mmu-miR-351-5p, mmu-miR-882

microRNA set: endopeptidase activator activity (GO:0061133)
